PD144524
Homo sapiens, Probes & Drugs

Targets (7):
- ALDH1A1 (aldehyde dehydrogenase 1 family member A1): biochemical pActivity 4.4
- AMPC: biochemical pActivity 6.5
- FBXO3 (F-box protein 3): biochemical pActivity 4.95
- GAA (alpha glucosidase): biochemical pActivity 4.55
- LRRK2 (leucine rich repeat kinase 2): biochemical pActivity 5.64
- MAPT (microtubule associated protein tau): biochemical pActivity 4.65
- TTR (transthyretin): biochemical pActivity 5.09
